microRNA set: regulation of keratinocyte differentiation
Species: Mus musculus
Database: miEAA, miRPathDB GO Biological process mature

microRNAs (12):
- mmu-miR-34a-5p
- mmu-miR-449b
- mmu-miR-135b-5p
- mmu-miR-511-5p
- mmu-miR-582-5p
- mmu-miR-135a-5p
- mmu-miR-23a-3p
- mmu-miR-532-5p
- mmu-miR-449c-5p
- mmu-miR-23b-3p
- mmu-miR-449a-5p
- mmu-miR-34c-5p
